Organism: Homo sapiens
Source: Gene Ontology annotations
Aspect: cellular component
Evidence codes: EXP inferred from experiment; IBA biological aspect of ancestor; IDA direct assay; IEA electronic annotation; ISS sequence or structural similarity; NAS non-traceable author statement

Genes annotated directly (46):
- SLC6A9 (solute carrier family 6 member 9): located in, IDA (part of enterocyte) PMID:11159884
- BEST1 (bestrophin 1): located in, IDA (part of retinal pigment epithelial cell) PMID:31791063
- SLC7A8 (solute carrier family 7 member 8): located in, IDA (part of placenta) PMID:26050671
- PLEKHG4B (pleckstrin homology and RhoGEF domain containing G4B): located in, EXP PMID:33310911; IDA PMID:38088892; IEA
- SLCO3A1 (solute carrier organic anion transporter family member 3A1): located in, IDA PMID:35307651; IEA
- SLC7A5 (solute carrier family 7 member 5): located in, ISS (part of brain microvascular endothelial cell); IEA; ISS (part of brain microvascular endothelial cell) PMID:18619525
- SLCO2A1 (solute carrier organic anion transporter family member 2A1): located in, IDA PMID:35307651; IEA
- ABCC10 (ATP binding cassette subfamily C member 10): located in, IDA PMID:35307651; IEA
- CHRM3 (cholinergic receptor muscarinic 3): located in, IDA (part of colon epithelial cell; part of base of crypt of Lieberkuhn of large intestine; part of crypt of Lieberkuhn of colon) PMID:17478539
- MUC20 (mucin 20, cell surface associated): located in, IDA PMID:15314156
- MYO1C (myosin IC): located in, IDA PMID:9858156
- SLC22A6 (solute carrier family 22 member 6): located in, IDA PMID:35307651; IEA
- ABCC1 (ATP binding cassette subfamily C member 1 (ABCC1 blood group)): is active in, IEA | located in, IDA (part of brain microvascular endothelial cell) PMID:18619525
- SLC22A7 (solute carrier family 22 member 7): located in, IDA PMID:35307651; IEA
- CD81 (CD81 molecule): located in, IDA (part of retinal pigment epithelial cell) PMID:31791063
- SLC12A2 (solute carrier family 12 member 2): located in, IDA (part of colon epithelial cell; part of base of crypt of Lieberkuhn of large intestine; part of crypt of Lieberkuhn of colon) PMID:17478539
- PKD2 (polycystin 2, transient receptor potential cation channel): located in, IDA PMID:10770959
- MET (MET proto-oncogene, receptor tyrosine kinase): is active in, IBA | located in, IDA PMID:15314156
- SLCO2B1 (solute carrier organic anion transporter family member 2B1): located in, IDA PMID:11159893; IDA PMID:11932330; IDA PMID:12409283; IDA PMID:12724351; 2 more
- LDLRAP1 (low density lipoprotein receptor adaptor protein 1): located in, IDA PMID:12451172
- SLC22A2 (solute carrier family 22 member 2): located in, IDA PMID:35307651; IEA
- SLC3A2 (solute carrier family 3 member 2): located in, ISS (part of brain microvascular endothelial cell)
- SLC22A1 (solute carrier family 22 member 1): located in, IDA PMID:35307651; IEA
- SLC22A4 (solute carrier family 22 member 4): located in, IDA PMID:35307651; IEA
- ERBIN (erbb2 interacting protein): located in, NAS PMID:11375975
- SLCO1B1 (solute carrier organic anion transporter family member 1B1): located in, IDA PMID:35307651; IEA
- TEK (TEK receptor tyrosine kinase): located in, IDA PMID:18425120
- SLC1A5 (solute carrier family 1 member 5): located in, ISS (part of brain microvascular endothelial cell; part of endothelial blood brain barrier; part of cerebral cortex)
- DST (dystonin): located in, NAS PMID:11375975
- SLC16A1 (solute carrier family 16 member 1): located in, IDA (part of epithelial cell) PMID:26854723
- SLC27A1 (solute carrier family 27 member 1): located in, ISS (part of brain microvascular endothelial cell); IEA
- PTPRQ (protein tyrosine phosphatase receptor type Q): located in, EXP PMID:12837292; IEA
- ANK3 (ankyrin 3): located in, IDA PMID:21223964
- ABCC6 (ATP binding cassette subfamily C member 6): located in, IDA PMID:35307651; IEA
- SLC7A1 (solute carrier family 7 member 1): located in, ISS (part of retinal blood vessel endothelial cell); ISS (part of brain microvascular endothelial cell)
- SLC1A3 (solute carrier family 1 member 3): located in, ISS (part of retina; part of capillary endothelial cell; part of retinal blood vessel endothelial cell)
- AQP1 (aquaporin 1 (Colton blood group)): located in, IDA PMID:17409744
- SLCO1A2 (solute carrier organic anion transporter family member 1A2): located in, IDA PMID:35307651; IEA
- C5AR2 (complement C5a receptor 2): located in, IDA PMID:22960554
- ABCC3 (ATP binding cassette subfamily C member 3): located in, IDA PMID:35307651; IEA
- SLCO1B3 (solute carrier organic anion transporter family member 1B3): located in, IDA PMID:35307651; IEA
- CD34 (CD34 molecule): located in, ISS
- OSCP1 (organic solute carrier partner 1): located in, IDA (part of placenta; part of syncytiotrophoblast cell) PMID:16006562; IEA
- SLC22A11 (solute carrier family 22 member 11): located in, EXP PMID:12409283; IEA
- TF (transferrin): located in, IDA PMID:15880641
- SLC22A5 (solute carrier family 22 member 5): located in, IDA PMID:35307651; IEA

Genes annotated directly: located in, IEA (13):
AQP5 CLCA2 CLDN4 EPS15 ITGA6 ITGA9 MYO1A SLC22A3 SLC22A8 SLC23A1 SLC23A2 SLC27A5 SVOP

Genes annotated directly: located in, ISS; IEA (7):
CEACAM1 TACSTD2 SCN3A DTNB KCNQ4 SHROOM4 INPPL1

Genes annotated directly: is active in, IBA (4):
EGFR ERBB2 ERBB4 ERBB3

Further genes annotated to more specific terms (236):
A0ABB0MV19, ABCA1, ABCA8, ABCC4, ABCC5, ADCY8, ADORA1, ADRA2A, AJAP1, ALPK2, ANK1, ANK2, ANXA1, ANXA13, ANXA2, AQP10, AQP2, AQP3, AQP4, AQP7, AQP7B, AQP8, AQP9, ATP12A, ATP1A1,
ATP1B1, ATP1B3, ATP2B1, ATP2B2, ATP2B4, ATP2C2, ATP6V0A4, ATP6V1B1, ATP7A, ATP7B, AURKA, B4GALT1, BEST2, BSG, BSND, C5AR1, CA11, CA12, CA14, CA9, CADM1, CALHM1, CALHM3, CASK, CASR,
CAV1, CD1D, CD300LG, CD38, CD44, CDH16, CDH17, CDH2, CEACAM5, CFTR, CHP1, CHP2, CLCN2, CLCNKA, CLCNKB, CLDN1, CLDN17, CLDN19, CLDN7, CLDN8, CNNM2, CNNM4, CTNNA2, CTNNB1, CXADR,
DAG1, DIO1, DISP1, DLG1, DSP, DSTYK, ENPP1, EPB41, EPCAM, EPPK1, EZR, FLOT1, FLOT2, FOLR1, FRMPD2, FXYD2, FXYD4, FXYD5, GM2A, GPIHBP1, HCN1, HEPH, HPGD, HSP90AA1, IDE,
IQGAP1, ITGA3, KCNC2, KCNJ10, KCNJ16, KCNJ4, KCNQ1, LDLR, LEPR, LIN7A, LIN7B, LIN7C, LPO, LRP1, LRRC7, MAP4K2, MAP7, MARVELD2, MEGF11, MLC1, MSN, MTTP, MYO1D, NAIP, NDRG4,
NEDD9, NKD2, NOD1, NOD2, NUMB, ORAI1, OTOF, P2RY1, PALM, PDGFB, PDPN, PDZD11, PIANP, PKD1, PLPP3, PROM2, PTH1R, RAB17, RHBG, RHCG, S100G, SCRIB, SCTR, SLC10A1, SLC12A6,
SLC13A3, SLC14A1, SLC16A10, SLC16A12, SLC16A3, SLC16A5, SLC16A6, SLC16A7, SLC16A8, SLC17A5, SLC19A1, SLC22A9, SLC26A1, SLC26A11, SLC26A5, SLC26A6, SLC26A7, SLC29A1, SLC29A2, SLC29A4, SLC2A1, SLC2A9, SLC30A1, SLC31A1, SLC35G1,
SLC38A1, SLC38A3, SLC39A14, SLC39A5, SLC39A8, SLC40A1, SLC41A1, SLC43A2, SLC43A3, SLC46A1, SLC47A1, SLC4A1, SLC4A10, SLC4A11, SLC4A2, SLC4A4, SLC4A5, SLC4A7, SLC4A8, SLC4A9, SLC51A, SLC51B, SLC52A1, SLC52A2, SLC5A3,
SLC5A6, SLC6A12, SLC6A13, SLC6A6, SLC7A7, SLC8A2, SLC9A1, SLC9A2, SLC9A3, SLC9A4, SLC9B2, SLCO1B3-SLCO1B7, SLCO1B7, SLCO1C1, SLCO4A1, SLCO4C1, SLCO5A1, SLCO6A1, SPEF1, SPTBN4, STK39, STX2, STX4, STXBP3, TESC,
TFRC, TGFA, TGFBR3, TJP1, TLR9, TRPC4, TSHR, UMOD, VANGL2, VSIG1, WASF2

GO term: basal plasma membrane
The region of the plasma membrane located at the basal end of the cell. Often used in reference to animal polarized epithelial membranes, where the basal membrane is the part attached to the extracellular matrix, or in plant cells, where the basal membrane is defined with respect to the zygotic axis.
Identifier: GO:0009925
Parent terms: is a plasma membrane region; part of basal part of cell
Child terms with annotated genes: basolateral plasma membrane (277)
